# GATA1

Organism: Homo sapiens
Source: Harmonizome dataset JASPAR Predicted Human Transcription Factor Targets 2025
Set type: transcription factor
Association: target gene-transcription factor associations predicted using known transcription factor binding site motifs
Measurement: association by computational motif search

GATA binding protein 1 (globin transcription factor 1). This gene encodes a protein which belongs to the GATA family of transcription factors. The protein plays an important role in erythroid development by regulating the switch of fetal hemoglobin to adult hemoglobin. Mutations in this gene have been associated with X-linked dyserythropoietic anemia and thrombocytopenia. [provided by RefSeq, Jul 2008] (NCBI Entrez Gene Database, 2623)

Genes (1672):
H4C15, PRR20E, H3C7, EBI3, SLC39A13-AS1, ZNF200, SPINT4, COL14A1, SLC4A5, NT5DC3, RGS18, TRIM51, COPS2, HNRNPCL4, ZNF750, DEFB119, KLRC3, AKR1C4, OR14I1, RPS6KA6, MPV17, TANK, PRAMEF26, SNX24, IRAG2,
THBS2, CSRP1, ARHGEF7, ENTHD1, GPHRA, PROC, SAA2, MBOAT4, FCRL3, RAD54L, RNF10, KLRC4, NR5A2, ATP12A, OR4C16, CREB3L4, SOAT1, ENPEP, LIPJ, DHRS7, CXCL10, CXCL13, KRCC1, RPUSD2, DLC1,
SMAP2, SNRPD2, OR8G1, JADE1, MSS51, NIF3L1, MRPL37, CCDC39, OR2AP1, TRIM6-TRIM34, H2BC4, ASDURF, NUF2, SIRPA, AGTR1, IQCF6, AMBN, ZNF583, UBAP1L, FCRLA, CCNB1IP1, DGAT2L6, S100Z, PRSS37, GNB5,
PAMR1, HINT1, LRIT3, ERI1, ATP6V1G3, TCF19, CCHCR1, SH3BGRL, KRT222, GRAMD1B, CYP1A2, ABCB1, NPIPB15, HIPK3, KRTAP2-3, TECRL, REG1A, HPX, TRPA1, CDY2A, ESR1, OR1L4, MYL7, GPR85, THEMIS,
MEF2A, RPL15, CYP4B1, UTRN, CHAMP1, MAPK15, ASB8, IFITM10, BMS1, HIRA, AKR1E2, BMP4, CTAGE8, TMEM8B, PDE8B, SERTM2, RGPD1, PICK1, VDAC2, ZBTB8A, OR13C8, VRK2, NANOS2, TRIML2, TPH2,
CRYBB2, SULT1A3, IKZF4, TSPAN11, SPNS1, ATG14, SWT1, TSLP, MRLN, SNRNP48, PHF11, XCL2, KRTAP13-1, RTL3, ARHGEF9, RAB33B, DHRS11, VN1R5, CHAC2, KLC3, SIDT1, PLPP6, LYPLAL1, EIF5AL1, PPIL3,
ANKAR, MAP4K5, NAALAD2, CCL25, SLCO1B1, DNM3, VCL, OR52B6, RBMS3, PRAMEF15, MMP3, TRIM42, OLAH, ZFC3H1, NUP205, ARR3, OR4L1, C1QTNF9, RNASE6, BRDT, EXOSC5, TRIM69, DYRK1A, PAPOLB, TULP2,
ACSL5, SLC2A2, DCT, SLC14A2, IFNG, REG4, ARHGEF10, ATF3, SCAND1, SMCO2, HDX, ADAM2, NPR1, MGAT4C, DEFB134, SRPK2, F13B, SLC6A14, KNL1, OR10H2, C1QTNF1, HMGN5, MIGA2, MIURF, CD200R1L,
IHO1, ABCG1, RAPGEF3, OR4X2, FRS2, MAT2B, VPS37B, SRRM1, FRMD6, PLPPR2, GORASP2, CYP3A7-CYP3A51P, PAICS, ETAA1, GNG2, HDAC6, TRIM49C, PFKP, CDY1, CYB5R4, CTPS1, RADX, EFCAB7, AADACL4, GFRA1,
L3MBTL3, USP1, MIA3, KCNN4, CCIN, MAPK6, SWAP70, PSG8, NNMT, BFSP2, NDRG1, SCP2D1, MCTP2, DCAF8L1, KRTAP10-11, CCDC174, TAS2R3, SH3RF2, CT83, ANK2, SEC14L5, CST9L, PRDX5, GRIK5, SLC15A2,
PGBD1, HNRNPM, RNF2, DHRS3, AQP10, B4GALNT3, BTBD3, SGCD, IAH1, LOC107987479, MYOZ2, MRPS14, ZP4, CLVS2, REELD1, LIX1, TNFRSF17, MAN2A2, HYAL4, MPG, LIPM, DLX4, MAGEB16, BBX, DEFB121,
SCGN, RIPOR3, CTAGE9, CTAGE6, SAMSN1, ABHD2, CANT1, ARMC10, ARFGEF2, IL4, HS6ST2, LAMA4, LMO3, PPM1A, COASY, CCDC126, GPR160, FBXO9, HMGB4, RTN3, FAM149B1, FABP2, GUCA1C, CTR9, RXFP1,
PLEKHM3, TMEM74, HCLS1, MARCHF7, SARM1, TP53RK, CEP85, RPL3, SPDYE6, LMOD1, ZNF155, NLRP7, SPDYE4, SLC12A5, ATP5F1D, PNKD, SCPPPQ1, SPAM1, CD69, SSU72L3, GDF3, SCEL, BABAM2, HSFX4, EXO5,
OR2H2, CLEC9A, PLEK, POLR2J3, OXA1L, PLEKHG7, CDH4, TLDC2, GPR87, COX15, PCARE, DSCAM, RIPOR1, GSK3A, CNKSR1, DDX60L, TGM4, EIF3L, EPCIP, FYB1, ALG10B, ZDHHC22, OR52N5, POLR1E, CASQ2,
RGS4, SLC9A1, SCHIP1, ANKRD39, ANKRD23, PIGU, IRGC, TLN1, NASP, ZNF705A, PRSS58, PRAMEF7, PRRC1, EIF2B2, PGAM4, DKK1, MUC4, TGIF1, GORASP1, RNF7, RBM46, FPGT-TNNI3K, CUBN, EYA4, FBF1,
DYTN, RPL36, HEATR4, COPS3, CLEC12B, NDST1, GRAP2, SLC9C1, AGPAT1, OPTN, CCDC3, CFAP57, RPS4Y1, NMS, ERBB2, SMARCA4, OR2L8, PSMD14, PRKAG3, TBC1D3I, SUPT5H, RPS16, RNF26, NOXRED1, KLHL40,
NDUFAB1, MCF2, TREH, MYL6B, KANSL3, ADH6, FER1L5, ABCB4, CCDC80, TTC8, LIPC, BUB1B-PAK6, TSEN15, GALM, PCK1, TRIM43, OR56B2, NABP1, ECHDC1, GARIN1B, MRPL13, FCGRT, EVA1A, SYT1, CCDC9,
SLC28A2, MITF, CRB3, GTF2IRD1, IMPG1, CCDC144A, DYNC1I1, UCHL1, IL21, DMXL1, CDSN, OR1J2, ZNF480, DEFB127, SMOX, PRDM11, STAMBP, MDM4, MAP3K20, FMO4, PLCL1, DAZL, FSHR, FA2H, NODAL,
MINDY1, PRUNE1, SPMIP6, PGK2, PRRG4, NLRP8, LDHAL6A, CAMLG, DGKB, DDX1, TNFSF11, JMY, DMGDH, KCNU1, TUBB, GOLGA8B, OR5D16, GALNT1, CKMT1A, CKMT1B, MED18, PFKFB1, ZSCAN12, EHBP1, PTHLH,
SLC12A3, BCO2, EPB41L5, PRAMEF5, PLA2G4F, HSPA2, TMIGD1, EIF3F, EEF1A1, NDUFV2, PCDHGA5, CCDC175, CPA4, FCRLB, CORO1A, GASK1A, KRTAP6-2, IPO11, CFHR5, TBC1D13, ARHGEF15, TATDN2, PRR32, HSD17B11, FMN2,
TMED7, IL17F, SPRYD4, EPYC, OR56B1, ATXN7L3B, SPSB1, CCDC158, SLC35A5, THYN1, RGL4, TAAR9, REG3G, ARHGAP33, STON1-GTF2A1L, P2RY8, GASK1B, HRNR, CFAP54, LRRC39, GPD1L, ZNF658, TRRAP, PCBP4, SYT16,
OR10R2, ZNF831, CXXC1, GSTA2, EBPL, RHCE, APH1B, PEAK3, IRGM, UCK2, TMCO1, GPBAR1, OR4C45, TMA7, CIMIP1, NEK7, SYTL1, FASN, DVL2, FBXO28, C4B, COL15A1, C4A, CSPG5, PRSS55,
CRLS1, PEX7, PCDH9, NMD3, MYBPC1, CBY2, PLS1, CCL14, SLC10A6, GCG, EOLA1, DEFB132, DEFB112, PADI1, HNRNPH3, ATG16L1, RGPD2, TRIM64, CES5A, AATF, KIF2C, ZNF793, TRIM26, HEPN1, OR2Z1,
OR2A42, LAMP2, GEMIN8, ALG9, CAPZA2, CHST11, TMEM202, SLC2A11, SOD3, STK11IP, FAM167B, RPL7L1, DEFB108B, LCE7A, DDX46, PIK3CA, CSNK2A3, KLHL28, FOLR2, CCP110, SETD1A, HSPA4, PXMP2, CRBN, CAPZA1,
YEATS4, MSRA, ALOX5AP, CEP290, TMTC3, SLC10A5, LRRC52, FAM13B, PPA1, ZACN, INSL4, NMT1, ZNF534, GALNT14, TDO2, BTN3A3, BICRAL, OR4A15, GON4L, SYT12, SRBD1, MAVS, OR6N2, AGXT, MBD4,
EYS, POLD2, SMIM41, TEK, NXPE1, OR2T2, PNLIPRP2, RB1CC1, MSH6, ANAPC5, PRH1, SMIM10L1, PIKFYVE, TAS2R14, NECTIN4, PRAMEF33, BTBD16, TSLIG1, TRAPPC3L, H3C13, TIMM50, FANCD2, PCDHB9, ARL14, CXCL8,
PNLIPRP1, SELE, ITGA9, CABP2, HS3ST3B1, DEFB104A, TRIM49B, KRTAP21-3, PARM1, ASB11, WWP1, TMEM260, CYP2C19, MAP7D1, CYP2C9, SRPRB, NTNG2, STX17, DBF4, TAS2R38, EIF1, MUC15, VDAC3, MSL3B, KRTCAP3,
APOL2, MOGAT3, VPS13A, DGKD, GRIA1, C1GALT1C1L, DUSP13B, CFHR1, H2BN1, CEACAM6, CAMKK2, FITM1, OR5AC2, EIF4G1, RBL2, SLC7A3, RNASE1, SDAD1, LIN28B, SLC26A7, FSHB, MRPS22, LARGE1, RNF125, CREM,
OR5A2, COLEC11, GRID2, TEX13D, RAD51, CFHR2, TMEM63C, NELL2, CMKLR2, DEFA5, MRPL19, NANOGP8, SLC16A7, TPD52, DHDDS, PRPF38B, CCNDBP1, CD163L1, SPEGNB, GCNT2, MRPL40, BATF, PPBP, PPIF, FGF13,
MYL3, PRDM10, LGALS14, ICOS, ADIPOR1, KCTD3, CFAP107, CLN5, RBM17, PCDHA12, OR6Q1, UTP15, AKR1C1, TMEM139, CERS2, OR1L3, WDTC1, RPAP1, RFXAP, PIGN, TNFSF12-TNFSF13, OR2A12, TLNRD1, LOC101928965, OR52I2,
GDAP1L1, VKORC1L1, SLC25A42, PDZD2, SLFN12L, GUCA1ANB-GUCA1A, DCSTAMP, RTRAF, RRM1, PHF3, GPD1, GATA4, UBL5, FBXL12, SOX3, PTTG2, LLPH, ABCB5, WFDC2, TMEM191B, PRRC2C, CD207, PEX5, G2E3, TMOD1,
OAS2, TRMU, ECT2, DRAXIN, H3-4, SORBS3, PSG9, LHPP, SLITRK1, AASS, KLK8, NPL, NPIPA8, CLXN, WFDC8, ZNF678, NLRP9, LIPN, UTS2, OR8H2, KRT77, CALHM4, CHGA, ZMAT2, DPPA3,
OR6C3, GORAB, CD3E, ESM1, RPL3L, RPAP2, GLMN, CITED1, FOXRED2, KRTAP22-2, PNPLA5, FFAR4, PHF19, ZNHIT3, WBP11, CRK, CBLIF, BHMT, VWA5A, FMO1, PCDHA13, CD40LG, NKIRAS2, GAGE12C, GAGE1,
CTSL, GAGE13, GPRC5D, GAGE12H, GAGE12J, GAGE12D, GAGE12E, GAGE12F, GAGE12G, GSTM3, CDK5RAP3, GAGE2A, ZAN, YIF1B, CRH, UPB1, SDHAF4, WDPCP, ESD, CTSC, RPA3, LMOD2, DLAT, LIPF, FERMT2,
CHRFAM7A, GALNT3, RNF150, ZNF528, SLC43A3, MEP1A, NEUROD4, OR2V2, SLTM, SEC11C, CEP135, CRACR2A, DMAC1, ITGB7, NOX5, ZFP37, CFAP47, TM4SF19, CPNE1, TCF20, HTN1, CCDC170, VPS45, OR4N4, SAA2-SAA4,
OR4N4C, RRAS2, FCER2, RPA4, NOLC1, SPATS2, EXD1, SPAST, ATP6V1E1, BECN2, GP6, KIR2DS2, ZNF559, TIMM22, CHORDC1, ANKRD42-DT, FBXW10, ZNF485, FMNL1-AS1, BAX, IL3, PACRG, CRHBP, RFX5, PSMC3,
SPINK4, NPIPB12, IFITM2, TIGIT, TCL1A, PSME1, PALMD, PTPRU, ARHGAP44, MCM8, DHX30, NEBL, CCDC194, GAGE10, HYKK, EPHA3, TNFSF10, LINC02610, ZNF410, GLRB, UBR1, AGTR2, ECT2L, WDR31, POLR2F,
SAA4, METAP1, H1-8, PLAAT4, OPN1MW3, NUMB, NTPCR, MRGPRX2, CEP55, FCRL4, ACSBG1, PCDHGA4, PSMD3, KDM3A, OR2T12, PPP1R17, DNAJC13, FBXO17, CD74, ZNF805, GMEB1, LCA5, SAXO5, NPIPB3, NPIPB4,
SERPINB9, FNDC5, ALG13, ST3GAL6, TRIM39, TRPC6, PPP1R27, TCERG1, TAF7, AGTRAP, LY86, PCCB, FPR3, LYRM9, PHLDB3, SBDS, ATP1A4, IL37, NKX6-1, OR3A3, METTL16, EXOC3L2, TAAR2, ANO3, KCNA5,
CST4, RCBTB1, SH3BP5, ZNF223, FAM229A, NQO2, TMEM191C, CDYL, IPO13, NUBP2, SSU72L6, PAX4, OR51B6, RGS21, ERMAP, SVBP, WASL-DT, AMELX, FAM3D, SP140, SCLY, TGM5, MBD6, TAS2R1, GNL3,
VPS41, ZC3H7B, DDAH1, NSD1, FSIP1, CDK12, PBOV1, ELOVL6, BPNT1, LRRC28, ZCCHC18, GULP1, ACKR4, EIF3C, NEK9, FAM43A, SLC39A12, FRG2C, LEUTX, PCYT1B, POU4F3, GPR62, FOXB2, SKAP2, SLC6A7,
CASP4, OR2AG1, CNOT7, SERPINB3, AQP9, RAP1B, ASB18, CPT1A, ZNG1F, IFNL2, ZNF229, CTSS, P2RY14, DPM1, SPON1, FDCSP, VN1R1, PCDHGA6, FEZ2, LRIF1, FKBP11, KRTAP5-2, RDH12, OLFM3, GUSB,
KIAA0586, GXYLT2, OR11H2, CERS6, OR5L2, ZNF395, TEN1, CD79A, SUSD5, RRAD, MRGPRX4, ATF7, PLAC9, TLR10, ATXN1L, XAGE1A, ZSCAN5C, SLCO1B3-SLCO1B7, CDK5R1, KDM4A, SCAMP1, CRIPTO3, EPB41L1, OR52J3, SOAT2,
SUGCT, FCAR, BMP5, OR4C13, CXCL11, BTNL8, PEX11A, WDR93, DPPA2, AFF1, CLN3, NUP98, PGAP2, IFIT2, MPRIP, DROSHA, CSRNP3, IPO7, MCCC2, ICE2, TLR3, FAM13C, LUC7L3, AOAH, TIRAP,
TACO1, MXD1, CSTF2, EXO1, NIPSNAP3A, DNAJC5B, PGC, ATP5PB, ZPBP, RINT1, CCDC159, TGFBR3, H2AC11, GATAD1, PRR20G, PCGF3, KRT18, CNTN3, GPR18, RTCB, RHOBTB3, OR1K1, MAP3K10, PPT2, OR5AK2,
CCR5, KIF18A, METTL15, PERP, AKR1C2, IL36R, AOC2, ATXN7, MMGT1, SLC9A7, NUP107, ZBTB20, RBM19, MPL, TCN1, KIF1A, NANOG, LYZL2, NECAP1, ILRUN, PRPF4, CDC26, CSNK2A2, CD276, RCAN2,
SP8, PLEKHJ1, SIRT6, GDNF, ANKRD24, LGALS3, KCTD16, OR6F1, SEH1L, RGS1, GPAA1, ZRSR2, HPRT1, CABYR, TGIF2LY, TGIF2LX, NEIL1, ABCC1, GNRH1, MYH16, SLC28A3, TAS2R13, CKLF, TK2, MSANTD3-TMEFF1,
CKLF-CMTM1, SANBR, ANKRD54, GP2, SPATA32, HSPB3, BATF2, NRBP1, HMMR, RDH13, TNFSF12, PLIN4, KLRK1, OR52H1, ZNF227, PAPOLG, PLAC8L1, STK11, CIDEC, KIR2DS4, GABPA, KCNRG, CD300E, ZNF771, CFAP161,
TNRC6A, RPL30, UBXN4, RSPH4A, FOCAD, HPD, EXOSC7, HERPUD1, TMEM236, USP43, SELENOW, TMPRSS15, ANKFN1, MPZL1, PI15, HAVCR1, PARP15, HYPK, GLB1L3, DTX4, OR2M5, NPIPB8, NPBWR1, LILRB1, TPST2,
WIPI2, CFAP141, TMEM33, PAGE3, ZFAND2B, ETV2, OR2A7, SLC61A1, LPL, GNL3L, TAF13, RNASE12, AHR, CPLX4, TRIM13, STAC, VSIG2, SNX31, ACOX3, MRPL48, ECM2, RFTN2, MAP7D3, NDUFS1, FLG,
GLOD5, CCDC81, AGGF1, OSBPL10, ZC3HAV1, ZNF354B, TNNT2, FHIP2A, KCNH5, PROM2, SGPL1, PDCL3, GRAPL, C4BPA, UCHL3, TMEM82, SENP6, COMMD6, CLDN14, DDIAS, USP40, AKR1B10, NENF, PGM5, YY2,
MAGED4, SDCBP, FYRD1, REPS2, MCM7, CHMP4B, CACTIN, ZNF341, PCDHA11, TSHZ1, ETFDH, MLPH, DGCR6L, SMIM10, STXBP3, TMEM183A, TXLNB, ZNF525, TMUB1, WFDC9, RTN4RL2, IL2RA, RNF13, MRPS23, SRPX2,
GPSM2, ASIC5, SLC22A24, SUCNR1, MPZL3, B3GNT6, NEB, SLC13A1, SLMAP, NBDY, ADGRF4, ATP6V0D2, LGI1, SLC5A10, TBC1D12, MAP3K4, ERVV-1, CRCP, LRRC4C, MOSMO, KIF3B, CISD1, SLC22A14, VXN, CIROZ,
HSD17B3, PDIA5, CFH, DRD3, PCDHGC3, SLAMF1, RPN2, DEFB128, IL1A, ELAPOR1, OR4M2B, GSTA1, WDR76, RAB9B, OR52E4, IL31RA, SELENOP, TIAM2, OR4K13, PTRH2, ZC3H11B, ZRANB1, MYL4, OR8S1, ZNF585A,
SAP18, COX7A2, SETDB2, GABRA1, MTBP, MIOS, MIPOL1, HFM1, ZNF165, MPZ, ERMARD, CCDC192, DYNLT2, OR10J1, FYCO1, FABP7, PM20D2, PLEKHB2, VMP1, WDR11, MYO3B, CDC14A, CCN6, INTU, PPP1R2C,
TMA16, SLC25A31, RCBTB2, TMPRSS11A, ZNF726, TLK2, CEP41, PHC1, SNRPE, NXPE4, UQCRH, ANGPTL7, TNPO1, FLAD1, HIVEP1, FCRL5, UGT1A6, PCDHA4, SCYGR10, SELENOI, DNAJB9, MMP10, THAP5, PNPLA8, ZC3H12D,
ANKRD1, SNAP23, DDI2, SYNPR, TMEM38B, OR8D1, BAZ2B, SLC25A30, FBXO25, URAD, YY1, TMED9, SPANXN2, USP17L10, TTLL10, PTP4A1, UTP11, SNRNP200, PLSCR3, PLCXD3, PLEKHF2, SGPP2, RRH, OR12D2, OR52E1,
TTC5, LECT2, CDH10, COPS4, SSUH2, ATG4C, COX10, UFC1, ZNF714, CLEC17A, PPM1B, CNTN4, OR10H4, TFEC, CCDC124, OR2T33, CD28, OR5D18, HOOK3, HMGXB4, RUNX1, RNF5, COPB2, LIN37, SLC71A2,
MBNL2, BORCS5, FKBP1C, CD83, PCDHGA10, XIRP2, OR4E2, DSG3, OR4K2, TMEM196, OR52E8, CD101, KYNU, TMEM131L, KLHDC1, SASH1, NAXE, DAG1, LRRC37A2, SLC7A7, MRPL52, FBXL2, CNOT8, MYL5, WWC1,
NEO1, HBZ, RAD21L1, MOB4, MAST2, EPHX1, PHLDB2, UGT2A1, TYR, PRKD1, TRAFD1, LMO7, CDA, HSD17B6, PIGT, ZSCAN4, SERPIND1, PKIB, SERINC1, MSTN, G6PC2, ACAD8, PCDHGB5, OR13D1, LCE3A,
ZBTB6, TBK1, CYP20A1, FTMT, TAF11L12, EBLN2, ACTR10, OR6V1, ZNF474, ALOX15B, USP32, UBE2A, MTCL3, SLC22A10, LAMTOR3, GCSAM, PITHD1, ZNF76, BBOX1, NSG1, PSME3, SLCO4C1, STYX, MAGI3, FZD9,
RCAN1, F9, SLC4A1AP, ARHGAP25, ZBTB1, CRB1, OR5B21, MACIR, COMMD4, CALHM6, CNDP2, SRGAP2C, GINM1, TTLL1, SULT1A4, SRGAP2, ZNF197, MIGA1, SLC7A8, SDSL, ASB17, MRFAP1, ZNF765, CD80, LXN,
UGT1A10, NFYC, UGT2B28, HOXA10, SRCAP, HOXA10-HOXA9, RUNX2, SPTLC1, RPTOR, H2BC12, TMEM225B, SLC29A2, TRIM43B, ZNF311, ANKRD22, PBDC1, OR5V1, ARLN, TSPAN8, KRT34, SAMD9, ZNF789, MORC3, STK31, PRAMEF9,
LARP4, HORMAD1, IGSF22, WFDC3, DNTTIP1, H2AC4, OMG, TCF12, ACTR3B, TPCN1, UPF1, RPS24, STT3A, NUP85, HLA-E, ZFYVE19, DHTKD1, ST8SIA5, RAB25, SLC3A1, PRMT1, CMTM7, MTMR14, PCCA, DRC10,
MIMS2, CDH19, HHLA2, PDHX, PDILT, SPSB2, OR10H3, OR8U1, ZNF354C, PELI2, ZNF226, ACSM6, FIG4, OR52A1, UBE2E1, NLGN3, LRRC72, MAGT1, MNS1, ZNF664, GDA, AKAP7, SQOR, OR4D6, NMI,
RPS23, LGALS9, C1S, SLC5A12, MPEG1, SUB1, MTERF3, MYO1A, UBQLNL, GLIS3, CRISP1, IFI35, MTO1, HOMEZ, CYB5R2, CGAS, OR52P1, IFNAR2-IL10RB, RBAK-RBAKDN, HIPK1, KRTAP15-1, KMT5A, RPS27, PRKRIP1, DIAPH2,
TAS2R20, ARHGEF2, NEUROD1, FBN2, PDE3B, MYH15, H2BC14, SHOC1, OR2K2, P2RY10, ANXA5, NPIPA5, GPAT3, KIF4B, PPP1R1C, AGMO, OR8B12, FTO, IFNK, ALDH1A1, SIN3B, TUT7

Link: https://ncbi.nlm.nih.gov/gene/2623
